# Phosphate Diabetes

Organism: Homo sapiens
Source: Harmonizome dataset DisGeNET Gene-Disease Associations
Set type: disease
Association: gene-disease associations curated from genetic association studies
Measurement: genetic association by data aggregation from genome-wide association and other genetic association studies

Genes (49):
PER2, FASTKD2, GH1, KL, DMP1, CDC73, PET100, COX10, MAPK3, ATP7B, B2M, CLCN5, FGF23, ANKH, COX20, CTNS, GCM2, NHERF1, COX14, ACTG1, FGFR1, POTEF, CORO7, MEN1, UCHL1,
TRPM6, CASR, COX8A, HNF4A, SLC34A1, TACO1, PTH1R, OCRL, ENPP1, PHEX, PTH, COX6B1, ALDOB, TCF21, SLC34A3, ACTB, SCO1, FGF1, COA8, BGLAP, SFRP4, SLC2A2, FGFR4, EHHADH

Link: https://www.disgenet.org/browser/0/1/0/C0282201
